EmbryonicStemCell_Xu09_85genes
Homo sapiens, GeneSigDB

Table S8d.cardiac-enriched genes involved in functional categories; this table refers to ion transport genes

Tissue: Embryonic Stem Cell
Study organism: Human
Platform: Illumina HumanWG 6 V3
Source paper: PMID 19658189, TableS8d1

Genes (83):
- KCNT1 (potassium sodium-activated channel subfamily T member 1)
- ATP1A2 (ATPase Na+/K+ transporting subunit alpha 2)
- KCNB1 (potassium voltage-gated channel subfamily B member 1)
- KCTD12 (potassium channel tetramerization domain containing 12)
- SLC30A3 (solute carrier family 30 member 3)
- KCNH2 (potassium voltage-gated channel subfamily H member 2)
- KCNIP2 (potassium voltage-gated channel interacting protein 2)
- ATP1B1 (ATPase Na+/K+ transporting subunit beta 1)
- KCNE2 (potassium voltage-gated channel subfamily E regulatory subunit 2)
- KCNC3 (potassium voltage-gated channel subfamily C member 3)
- SLC5A1 (solute carrier family 5 member 1)
- ATP2A2 (ATPase sarcoplasmic/endoplasmic reticulum Ca2+ transporting 2)
- SCN4B (sodium voltage-gated channel beta subunit 4)
- ATP1B4 (ATPase Na+/K+ transporting family member beta 4)
- HCN1 (hyperpolarization activated cyclic nucleotide gated potassium channel 1)
- SLC30A2 (solute carrier family 30 member 2)
- CACNB2 (calcium voltage-gated channel auxiliary subunit beta 2)
- ATP5F1A (ATP synthase F1 subunit alpha)
- ATP5PF (ATP synthase peripheral stalk subunit F6)
- SLC9A9 (solute carrier family 9 member A9)
- NUDT9 (nudix hydrolase 9)
- ATP1A1 (ATPase Na+/K+ transporting subunit alpha 1)
- KCNJ11 (potassium inwardly rectifying channel subfamily J member 11)
- ABCC9 (ATP binding cassette subfamily C member 9)
- NNT (nicotinamide nucleotide transhydrogenase)
- HCN4 (hyperpolarization activated cyclic nucleotide gated potassium channel 4)
- NDUFA9 (NADH:ubiquinone oxidoreductase subunit A9)
- KCNQ1 (potassium voltage-gated channel subfamily Q member 1)
- KCNV2 (potassium voltage-gated channel modifier subfamily V member 2)
- ATP6V1D (ATPase H+ transporting V1 subunit D)
- ATP2B1 (ATPase plasma membrane Ca2+ transporting 1)
- CACNA1C (calcium voltage-gated channel subunit alpha1 C)
- CCL8 (C-C motif chemokine ligand 8)
- ATP5MC1 (ATP synthase membrane subunit c locus 1)
- RHAG (Rh associated glycoprotein)
- UCP3 (uncoupling protein 3)
- SLC4A4 (solute carrier family 4 member 4)
- KCNA4 (potassium voltage-gated channel subfamily A member 4)
- SLC39A8 (solute carrier family 39 member 8)
- KCNJ10 (potassium inwardly rectifying channel subfamily J member 10)
- RYR2 (ryanodine receptor 2)
- CACNB1 (calcium voltage-gated channel auxiliary subunit beta 1)
- COX17 (cytochrome c oxidase copper chaperone COX17)
- SCN5A (sodium voltage-gated channel alpha subunit 5)
- ATP5F1C (ATP synthase F1 subunit gamma)
- TRPC5 (transient receptor potential cation channel subfamily C member 5)
- HCN2 (hyperpolarization activated cyclic nucleotide gated potassium and sodium channel 2)
- HEPH (hephaestin)
- KCNMB1 (potassium calcium-activated channel subfamily M regulatory beta subunit 1)
- SLC8A3 (solute carrier family 8 member A3)
- ITPR1 (inositol 1,4,5-trisphosphate receptor type 1)
- SLC12A7 (solute carrier family 12 member 7)
- KCNJ2 (potassium inwardly rectifying channel subfamily J member 2)
- SLC41A1 (solute carrier family 41 member 1)
- SFXN4 (sideroflexin 4)
- CACNA1G (calcium voltage-gated channel subunit alpha1 G)
- SCN1B (sodium voltage-gated channel beta subunit 1)
- KCNJ4 (potassium inwardly rectifying channel subfamily J member 4)
- TRPC3 (transient receptor potential cation channel subfamily C member 3)
- SLC6A8 (solute carrier family 6 member 8)
- ATP5F1D (ATP synthase F1 subunit delta)
- NEDD4L (NEDD4 like E3 ubiquitin protein ligase)
- KCNH3 (potassium voltage-gated channel subfamily H member 3)
- KCNH7 (potassium voltage-gated channel subfamily H member 7)
- SLC22A16 (solute carrier family 22 member 16)
- ATP5PB (ATP synthase peripheral stalk-membrane subunit b)
- KCNJ8 (potassium inwardly rectifying channel subfamily J member 8)
- ATP1A3 (ATPase Na+/K+ transporting subunit alpha 3)
- TRPC1 (transient receptor potential cation channel subfamily C member 1)
- SLC31A2 (solute carrier family 31 member 2)
- KCNIP4 (potassium voltage-gated channel interacting protein 4)
- SLC8A1 (solute carrier family 8 member A1)
- ATP5PO (ATP synthase peripheral stalk subunit OSCP)
- KCNAB1 (potassium voltage-gated channel subfamily A regulatory beta subunit 1)
- ABCC8 (ATP binding cassette subfamily C member 8)
- SCN2B (sodium voltage-gated channel beta subunit 2)
- ATP6V1G2 (ATPase H+ transporting V1 subunit G2)
- ATP5ME (ATP synthase membrane subunit e)
- KCNA5 (potassium voltage-gated channel subfamily A member 5)
- PLN (phospholamban)
- ATP5PD (ATP synthase peripheral stalk subunit d)
- KCNJ5 (potassium inwardly rectifying channel subfamily J member 5)
- ATP2B4 (ATPase plasma membrane Ca2+ transporting 4)
